# CD8+ Cytotoxic T cell:Undefined

Organism: Homo sapiens
Source: Enrichr library CellMarker Augmented 2021
Set type: marker genes of a cell type
Resource: http://biocc.hrbmu.edu.cn/CellMarker/

Genes (11):
CD3D, CD3E, CD3G, CD8A, FASLG, GZMB, IFNG, LAMP1, PRF1, TNF, TNFSF10
